Organism: Homo sapiens
Source: Harmonizome dataset MiRTarBase microRNA Targets
Set type: microRNA
Association: target gene-microRNA associations from low-throughput or high-throughput microRNA targeting studies
Measurement: association by data aggregation

Genes (173):
AARS2, ABCC1, ABCC4, ABCF1, ACAT1, ACTN4, AKAP11, ALDOA, AMOTL1, ANKRD17, AP4B1, ARFIP1, ATF7IP, ATP1A1, ATP5F1A, ATXN10, BBS12, BCL2L1, BCL7B, BCS1L, BLOC1S2, C11orf68, C8orf33, CAP1, CATSPERB,
CCDC88C, CCNB2, CCT7, CD302, CDC20, CDC73, CDCA8, CDK2, CEP104, CEPT1, CHUK, CLTA, CMTM4, COPA, CPEB3, CPSF7, CRKL, CSDE1, CUL4A, CYB561D1, DDX27, DDX47, DGCR2, DHX33, DHX57,
DIAPH1, DMTN, DNAJC5, DNMBP, DONSON, E2F1, E2F4, ECH1, EEF1A1, EIF4A1, EMC1, EP300, EWSR1, FAM168B, FLNA, G3BP1, GANAB, GAPDH, GHITM, GJA1, GNA12, GNS, GTF2I, H4C15, HACL2,
HERC3, HIF1AN, HK1, HNRNPK, HNRNPL, HNRNPUL1, IFT38, ILF2, IMPDH2, INPP4A, INTS11, ITFG1, ITPR3, JAK1, KANSL1, KDM1A, KIFBP, KLHL2, LASP1, LBR, MAP4, MCFD2, MED13L, MED4, MET,
MLLT6, MPV17, MSH6, MT-CO1, NMT1, NOTCH1, NPM1, NSD1, PANK2, PCMTD2, PDCD6IP, PHF10, PI4KB, PLAU, PLOD1, PNN, PPARGC1B, PPM1A, PPP1CB, PRAP1, PRDX1, PRPF6, PRR14L, PSAP, PSMD14,
PTEN, PTK2B, RAB5B, RACK1, RAD51, RAF1, RB1, RBPMS2, RMND5A, RPL19, RPL22, RPN2, RPS27A, RRAGD, SBF1, SLC16A1, SLC6A15, SLC9A6, SNRPC, SNU13, SOCS6, SORCS2, SOS1, SPTY2D1, SRC,
SSRP1, STAT5B, STK11IP, SUPT7L, SYDE2, TAB2, TAB3, TCF25, TCP1, TNRC6B, TPCN1, TSR1, UBR3, UNC45A, UQCRC2, USP31, VHL, WDR54, WWP2, XPO1, ZIC5, ZMYM2, ZNFX1

Gene list: hsa-miR-23b-3p
Link: http://mirtarbase.mbc.nctu.edu.tw/php/detail.php?mirtid=MIRT001177
